positive regulation of integrin activation by cell surface receptor linked signal transduction
Gallus gallus, Gene Ontology annotations

Any process that activates or increases the frequency, rate, or extent of integrin activation by cell surface receptor linked signal transduction. This can occur by increased affinity of an integrin for its extracellular ligands.

Identifier: GO:0033626
Synonyms: cell surface receptor linked signal transduction leading to integrin activation; cell surface receptor linked signal transduction leading to integrin complex activation
Parent terms: is a cell surface receptor signaling pathway; is a positive regulation of integrin activation
Aspect: biological process
Evidence codes: IEA electronic annotation

Genes annotated directly (1):
- CDH17 (cadherin 17): involved in, IEA
